# G protein-coupled olfactory receptor activity

Organism: Sus scrofa
Source: Gene Ontology annotations
Aspect: molecular function
Evidence codes: IEA electronic annotation

Combining with an odorant and transmitting the signal across the membrane by activating an associated G-protein; promotes the exchange of GDP for GTP on the alpha subunit of a heterotrimeric G-protein complex.

Genes annotated directly (2):
- OR51E2: enables, IEA
- OR6A2 (olfactory receptor family 6 subfamily A member 2): enables, IEA

Identifier: GO:0038022
Synonyms: G-protein coupled odorant receptor activity; G-protein coupled olfactory receptor activity; olfactory receptor activity, G-protein coupled
Parent terms: is a G protein-coupled receptor activity; is a olfactory receptor activity
